Organism: Homo sapiens
Source: LncTarD

Positively regulated targets (8):
- FERMT2 (FERM domain containing kindlin 2): Esophagus squamous cell carcinoma, ceRNA(miR-200b), cell proliferation(+);cell migration(+); PMID 28640252
- TGFB1 (transforming growth factor beta 1): Renal fibrosis, inflammatory response(+);apoptosis process(+);senescence(+);TGF-beta/SMAD signaling pathway(+); PMID 32447340
- YAP1 (Yes1 associated transcriptional regulator): Melanoma, ceRNA(miR-590-5p), cell proliferation(+);cell invasion(+); PMID 29956757
- ZNF217 (zinc finger protein 217): Her2-receptor positive breast cancer, ceRNA(miR-200c), chemoresistance(+);epithelial to mesenchymal transition(+); Alzheimer's disease, ceRNA(miR-200), cell injury(+); PMID 25871474, 30248538
- ILF3 (interleukin enhancer binding factor 3): Lung squamous cell carcinoma, ceRNA(miR-590-5p), cell proliferation(+);cell migration(+);cell invasion(+); PMID 31934791
- ZEB1 (zinc finger E-box binding homeobox 1): Pulmonary fibrosis, ceRNA(miR-200c), epithelial to mesenchymal transition(+); Her2-receptor positive breast cancer, ceRNA(miR-200c), chemoresistance(+);epithelial to mesenchymal transition(+); PMID 29113749, 25871474
- CTNNB1 (catenin beta 1): Non-small cell lung cancer, ceRNA(miR-200a), apoptosis process(+); PMID 31983095
- TGFB2 (transforming growth factor beta 2): Malignant glioma, ceRNA(miR-200a), cancer progression(+); PMID 27267902

Negatively regulated targets (7):
- TP53 (tumor protein p53): Renal cell carcinoma, transcriptional regulation, cell proliferation(+);cell migration(+);apoptosis process(-); PMID 30536843
- MIR195 (microRNA 195): Atherosclerosis, sponge, cell viability(+);cell migration(+); PMID 30983015
- PTEN (phosphatase and tensin homolog): Her2-receptor positive breast cancer, ceRNA(miR-21), chemosensitivity(+);cell proliferation(+); PMID 25871474
- miR-204-3p: Malignant glioma, sponge, cell invasion(+);cell migration(+); PMID 30483768
- CDH1 (cadherin 1): Hepatocellular carcinoma, epithelial to mesenchymal transition(+); Colon cancer, epithelial to mesenchymal transition(+); PMID 26487301
- miR-141-3p: Gastric cancer, sponge, cell growth(+); PMID 28115163
- MIR126 (microRNA 126): Urinary bladder cancer, sponge, cell proliferation(+);cell invasion(+);cell migration(+); PMID 29321082

Targets, other relation (1):
- DNMT1 (DNA methyltransferase 1): Renal cell carcinoma, interact with protein;protein stability, cell proliferation(+);cell migration(+);apoptosis process(-); PMID 30536843

Regulator (lncRNA or gene): LNCRNA-ATB (lncRNA activated by TGF-beta)
